Organism: Pseudomonas aeruginosa PAO1
Source: Gene Ontology annotations
Aspect: molecular function
Evidence codes: IEA electronic annotation

Genes annotated directly (1):
- rpe (ribulose-phosphate 3-epimerase): enables, IEA

Further genes annotated to more specific terms (6):
galE, PA3185, PA5422, rfaD, rmlC, wbpI

GO term: racemase and epimerase activity, acting on carbohydrates and derivatives
Catalysis of a reaction that alters the configuration of one or more chiral centers in a carbohydrate molecule.
Identifier: GO:0016857
Parent terms: is a racemase and epimerase activity
Child terms with annotated genes: UDP-glucose 4-epimerase activity (1); D-ribulose-phosphate 3-epimerase activity (1); ADP-glyceromanno-heptose 6-epimerase activity (1); UDP-N-acetylglucosamine 2-epimerase activity (1); dTDP-4-dehydrorhamnose 3,5-epimerase activity (1); glucose-6-phosphate 1-epimerase activity (2); UDP-glucuronate 4-epimerase activity (1)
